Relations of Homo sapiens ANK1 in curated interaction databases, through Pathway Commons

ANK1 interacts with AGR2 (HPRD) [PMID 12527750]; ANO6 (BioGRID) [PMID 33961781]; BLOC1S6 (HPRD) [PMID 12019270]; BRI3BP (BioGRID) [PMID 33961781]; CD44 (BioGRID/HPRD) [PMID 9519902, 15051494]; CHL1 (IntAct/BioGRID) [PMID 28514442, 33961781]; CUL3 (BioGRID) [PMID 22573887]; CYLD (BioGRID) [PMID 31067453]; EMD (IntAct/BioGRID) [PMID 32296183]; EMP1 (IntAct/BioGRID) [PMID 32296183]; EP300 (BioGRID) [PMID 30110629]; EPB42 (HPRD) [PMID 2968981]; FGFR1 (BioGRID) [PMID 33961781]; FIG4 (IntAct/BioGRID) [PMID 28514442, 33961781]; FKBP8 (BioGRID) [PMID 33961781]; FXYD3 (IntAct/BioGRID) [PMID 32296183]; HSPB1 (IntAct/BioGRID) [PMID 25277244]; ITPR3 (HPRD) [PMID 8385102]; KCTD6 (BioGRID) [PMID 22573887]; L1CAM (HPRD) [PMID 11222639]; MB (IntAct/BioGRID) [PMID 28514442, 33961781]; NELFB (IntAct/BioGRID) [PMID 28514442, 33961781]; NFASC (HPRD) [PMID 9804856]; NR2C2 (BioGRID) [PMID 30463901]; NRM (IntAct/BioGRID) [PMID 32296183].
ANK1 interacts with OBSCN (IntAct/BioGRID) [PMID 12527750, 12631729, 16962094, 22573887]; PDS5B (IntAct/BioGRID) [PMID 28514442, 33961781]; PIKFYVE (IntAct/BioGRID) [PMID 28514442, 33961781]; PPP1R12B (BioGRID) [PMID 33961781]; RAPGEF5 (IntAct/BioGRID) [PMID 28514442, 33961781]; RASL10A (HPRD) [PMID 9587054]; RBFA (IntAct/BioGRID) [PMID 32296183]; RHAG (BioGRID/HPRD) [PMID 12719424]; RNF123 (BioGRID) [PMID 29676528]; RTP2 (IntAct/BioGRID) [PMID 32296183]; RYR1 (BioGRID) [PMID 7629097]; SLC30A8 (IntAct/BioGRID) [PMID 32296183]; SLC4A1 (BioGRID/HPRD) [PMID 6449514, 8227202, 27742708]; SLC4A3 (BioGRID/HPRD) [PMID 8227202]; SPTA1 (BioGRID) [PMID 2971657, 15929114]; SPTAN1 (HPRD) [PMID 2970468]; SPTB (BioGRID) [PMID 2141335]; SPTBN1 (BioGRID) [PMID 12543979]; STRIT1 (IntAct) [PMID 32296183]; TGFBR1 (BioGRID) [PMID 12543979]; TIAM1 (BioGRID/HPRD) [PMID 10893266]; TMEM203 (IntAct/BioGRID) [PMID 32296183]; TRIM67 (BioGRID) [PMID 36215168]; TTN (BioGRID/HPRD) [PMID 12444090, 16962094]; VAC14 (IntAct/BioGRID) [PMID 28514442, 33961781].
ANK1 interacts with VIRMA (BioGRID) [PMID 29507755].